GO term: proteasome-mediated ubiquitin-dependent protein catabolic process
Species: Macaca mulatta
Database: Gene Ontology annotations
Description: The chemical reactions and pathways resulting in the breakdown of a protein or peptide by hydrolysis of its peptide bonds, initiated by the covalent attachment of ubiquitin, and mediated by the proteasome.
Identifier: GO:0043161
Synonyms: proteasomal pathway; proteasomal ubiquitin-dependent protein breakdown; proteasomal ubiquitin-dependent protein catabolic process; proteasomal ubiquitin-dependent protein catabolism; proteasomal ubiquitin-dependent protein degradation
Parent terms: is a ubiquitin-dependent protein catabolic process; is a proteasomal protein catabolic process
Child terms with annotated genes: anaphase-promoting complex-dependent catabolic process (21); SCF-dependent proteasomal ubiquitin-dependent protein catabolic process (48); ubiquitin-dependent protein catabolic process via the N-end rule pathway (5); cytoplasm protein quality control by the ubiquitin-proteasome system (3); nuclear protein quality control by the ubiquitin-proteasome system (3); ubiquitin-dependent protein catabolic process via the C-end degron rule pathway (16); ribosome-associated ubiquitin-dependent protein catabolic process (8)
Aspect: biological process
Evidence codes: IBA biological aspect of ancestor; IEA electronic annotation

Genes annotated directly: involved in, IBA (116):
A0A5F7ZA02 A0A5F7ZZG6 A0A5F8A1N8 A0A5F8AGT0 A0A5F8ALB9 ARK2C ARMC8 ASB1 ASB17 ATXN3 CCIN DCAF11 DTL DTX1 DTX2 DTX3L F6TSW2 F7ALC4 F7HHF9 FBXO10 GAN GID4 GID8 HECTD1 IVNS1ABP
KBTBD12 KBTBD2 KBTBD3 KBTBD8 KCTD5 KLHL1 KLHL10 KLHL11 KLHL13 KLHL17 KLHL18 KLHL2 KLHL21 KLHL23 KLHL26 KLHL27 KLHL28 KLHL29 KLHL30 KLHL32 KLHL35 KLHL38 KLHL4 KLHL40 KLHL41
KLHL5 KLHL7 KLHL8 KLHL9 LOC100425959 LOC100427847 LOC114674464 LOC114675552 LOC698692 LOC699631 LOC715953 LOC715996 LOC716081 LOC722779 LOC722781 LRRC75A NHLRC3 NPLOC4 NSFL1C PJA1 PLAA PSMA8 PSMB10 PSMB11 PSMC1
PSMC2 PSMC3 PSMC4 PSMC6 PSMD14 PSMD4 PSMD6 PSMD7 PSMD8 RAB40AL RANBP10 RANBP9 RHOBTB3 RNF115 RNF139 RNF145 RNF181 RNF24 SHARPIN SIAH2 SIAH3 SPSB1 SPSB2 SPSB4 STUB1
SYVN1 TRIM3 TRIM71 TRIP12 UBE2A UBE2G1 UBE2G2 UBE2R2 UBE2U UBE3D UBXN11 UBXN2A UBXN2B UBXN7 WDR26 ZNRF2

Genes annotated directly: involved in, IEA; IBA (23):
- COP1 (COP1 E3 ubiquitin ligase)
- CUL4A (cullin 4A)
- CUL4B (cullin 4B)
- FBXL19 (F-box and leucine rich repeat protein 19)
- FBXO11 (F-box protein 11)
- ITCH (itchy E3 ubiquitin protein ligase)
- KCMF1 (potassium channel modulatory factor 1)
- KEAP1 (kelch like ECH associated protein 1)
- KLHL3 (kelch like family member 3)
- LOC700564 (melanoma antigen preferentially expressed in tumors)
- MAEA (macrophage erythroblast attacher, E3 ubiquitin ligase)
- MARCHF6 (membrane associated ring-CH-type finger 6)
- PSMA1 (proteasome 20S subunit alpha 1)
- PSMA5 (proteasome 20S subunit alpha 5)
- PSMD1 (proteasome 26S subunit, non-ATPase 1)
- PSMD2 (proteasome 26S subunit ubiquitin receptor, non-ATPase 2)
- RAD23B (RAD23 homolog B, nucleotide excision repair protein)
- RMND5A (required for meiotic nuclear division 5 homolog A)
- RMND5B (required for meiotic nuclear division 5 homolog B)
- RNF34 (ring finger protein 34)
- SPSB3 (splA/ryanodine receptor domain and SOCS box containing 3)
- TNFAIP1 (TNF alpha induced protein 1)
- WWP2 (WW domain containing E3 ubiquitin protein ligase 2)

Genes annotated directly: involved in, IEA (94):
ASB2, LTN1, ARIH2, FBXO28, FBXO44, DERL1, UBR7, PSMB3, FBXO31, USP14, TRIM26, CUL2, FBXO9, TRIM45, FBXO7, FAF2, TOPORS, TRIM28, FBXW8, FBXL3, ARMC5, VCP, NEDD4L, PML, ANAPC2,
SIRT1, SKP2, TRIM36, MARCHF8, AMBRA1, ARRB2, CUL5, DCAF1, UBE2N, SOCS7, SOCS2, UBR2, BTRC, KLHDC3, PRKN, FBXW5, UBE2S, NFE2L2, FBXW7, UBR3, USP28, UBR5, KLHDC2, UBE3A, RNF7,
NDFIP2, ZNRD2, UBE2D1, LZTR1, KBTBD6, LOC712294, PCBP2, RNF187, DDB1, PSMB1, RAD51D, TBX21, MTA1, LRRC58, PSMF1, HERC2, SMAD6, BIRC2, UBR4, RNF122, ZNRF4, CTNNB1, ANKRD9, KAT5, TRIM13,
SIRT2, UBE2D3, FBXL17, PELI1, NDFIP1, SPOP, UBR1, RBX1, KIF14, DDIT3, IFI27, ANAPC11, BAG6, ARRB1, USP44, MDM2, RNF126, CLOCK, CUL1

Genes annotated directly: involved in, IBA; IEA (52):
- APPBP2 (amyloid beta precursor protein binding protein 2)
- ASB7 (ankyrin repeat and SOCS box containing 7)
- BFAR (bifunctional apoptosis regulator)
- CDC34 (cell division cycle 34, ubiqiutin conjugating enzyme)
- CRBN (cereblon)
- CUL3 (cullin 3)
- DTX4 (deltex E3 ubiquitin ligase 4)
- ERCC8 (ERCC excision repair 8, CSA ubiquitin ligase complex subunit)
- FBXO45 (F-box protein 45)
- FEM1B (fem-1 homolog B)
- FEM1C (fem-1 homolog C)
- HECTD3 (HECT domain E3 ubiquitin protein ligase 3)
- KBTBD7 (kelch repeat and BTB domain containing 7)
- KCTD10 (potassium channel tetramerization domain containing 10)
- KCTD13 (potassium channel tetramerization domain containing 13)
- KCTD17 (potassium channel tetramerization domain containing 17)
- KLHL20 (kelch like family member 20)
- KLHL42 (kelch like family member 42)
- KLHL6 (kelch like family member 6)
- NHLRC1 (NHL repeat containing E3 ubiquitin protein ligase 1)
- PCNP (PEST proteolytic signal containing nuclear protein)
- PJA2 (praja ring finger ubiquitin ligase 2)
- PSMA2 (proteasome 20S subunit alpha 2)
- PSMA4 (proteasome 20S subunit alpha 4)
- PSMA6 (proteasome 20S subunit alpha 6)
- PSMA7 (proteasome 20S subunit alpha 7)
- PSMB2 (proteasome 20S subunit beta 2)
- PSMB4 (proteasome 20S subunit beta 4)
- PSMB5 (proteasome 20S subunit beta 5)
- PSMB6 (proteasome 20S subunit beta 6)
- PSMB7 (proteasome 20S subunit beta 7)
- PSMB9 (proteasome 20S subunit beta 9)
- PSMC5 (proteasome 26S subunit, ATPase 5)
- RAB40A (RAB40A, member RAS oncogene family)
- RAB40B (RAB40B, member RAS oncogene family)
- RAB40C (RAB40C, member RAS oncogene family)
- RAD23A (RAD23 homolog A, nucleotide excision repair protein)
- RBCK1 (RANBP2-type and C3HC4-type zinc finger containing 1)
- RFFL (ring finger and FYVE like domain containing E3 ubiquitin protein ligase)
- RNF186 (ring finger protein 186)
- RNF216 (ring finger protein 216)
- RNF4 (ring finger protein 4)
- SH3BGRL (SH3 domain binding glutamate rich protein like)
- SIAH1 (siah E3 ubiquitin protein ligase 1)
- SMURF1 (SMAD specific E3 ubiquitin protein ligase 1)
- SMURF2 (SMAD specific E3 ubiquitin protein ligase 2)
- SPOPL (speckle type BTB/POZ protein like)
- UBE2B (ubiquitin conjugating enzyme E2 B)
- VHL (von Hippel-Lindau tumor suppressor)
- WWP1 (WW domain containing E3 ubiquitin protein ligase 1)
- ZFAND2B (zinc finger AN1-type containing 2B)
- ZNRF1 (zinc and ring finger 1)

Further genes annotated to more specific terms (68):
A0A1D5R1M9 AMN1 ANAPC1 ANAPC10 ANAPC13 ANAPC16 ANAPC4 ANAPC5 ANAPC7 ASCC2 ASCC3 ATE1 CCNF CDC16 CDC20 CDC20B CDC23 CDC26 CDC27 DCAF12 DMAC2 ECRG4 ELOB ELOC F6XRN0
F7EBI3 FBXL12 FBXL13 FBXL14 FBXL15 FBXL16 FBXL18 FBXL2 FBXL20 FBXL21 FBXL4 FBXL5 FBXL6 FBXL7 FBXL8 FBXO17 FBXO2 FBXO22 FBXO24 FBXO3 FBXO38 FBXO39 FBXO4 FBXO42 FBXO46
FBXO48 FBXO6 FBXW11 FBXW4 FEM1A FZR1 KLHDC1 KLHDC10 KLHL15 NCCRP1 NEMF RIOK3 RNF10 TNRC18 TRIP4 TRPC4AP UBE2C ZNF574
